GeneRIF Biological Term Annotations
Organism: Homo sapiens
Source: Harmonizome
Statements describing functions of genes distilled from biomedical publications

dids: GYPA, SLC4A1
rnsmediated: ICAM1, TP53
acdk: CCNA2, CDK1, CDK2, CKAP2, FOXM1, SP1
fis: CHD7, IL10, SCN1A
oncologic: ATF3, CCND1, CDH2, FOXP3, NFKB1
ccr5binding: CXCL12, CXCR4
cathd: CDH1, CTSD, HYAL1, LRP1, SNCA
ldb1dependent: LDB1, TRIM33
pro402: HIF1A, VHL
ppp3cb: ANXA7, DNAJC9, MSS51, PPP3CA, PPP3CB
  protein phosphatase 3, catalytic subunit, beta isozyme.  (NCBI Entrez Gene Database, 5532)
shortinterfering: GNAS, NACA, SIRT1, STAT3
dns: EEF1A1, STMN1
tecm: IL2RB, IL7, IL7R
photon: DRD2, NFKB1, SLC6A3
timeaveraged: ADIPOQ, AHSG
psgr: AMACR, IL6, OR51E1, OR51E2
hypomorphs: ATRX, IKBKG, NRG1
boneassociated: TNFRSF11A, TNFSF11
inflammaging: ELN, IKBKG, NFKB1, SIRT1
microinflammation: ACACB, CCR2, HAMP
actinnucleating: ACTR2, ACTR3, WHAMM
her2addicted: EGFR, ERBB2
etsconsensus: ETS1, ITGA3
txas: CXCL8, NAMPT, NFE2L2, TBXAS1
ag49: CD40, CTLA4
guarding: BCL2L11, BID, GSK3B, IL10
mc2rmrap2: MC2R, MRAP2
cd70cd27: CD27, CD70
microbiome: IL23A, TLR5
  A collection or collectivity of microorganisms. (Experimental Factor Ontology, EFO_0004982)
rigiditystrength: F13A1, F13B
